Organism: Mus musculus
Source: MSigDB 2026.2.Mm, Mammalian Phenotype Ontology

Members (11):
- Pik3ca (phosphatidylinositol-4,5-bisphosphate 3-kinase catalytic subunit alpha)
- Acvrl1 (activin A receptor, type II-like 1)
- Mycn (Mycn proto-oncogene, bHLH transcription factor)
- Wasf2 (WASP family, member 2)
- Gli3 (GLI-Kruppel family member GLI3)
- Flt4 (FMS-like tyrosine kinase 4)
- Dll4 (delta like canonical Notch ligand 4)
- Efnb2 (ephrin B2)
- Ephb4 (Eph receptor B4)
- Rbpj (recombination signal binding protein for immunoglobulin kappa J region)
- Nr2f2 (nuclear receptor subfamily 2, group F, member 2)

Gene set: MP_ABNORMAL_ANTERIOR_CARDINAL_VEIN_MORPHOLOGY
any structural anomaly of the two paired veins draining the cephalic part of the body
Exact source: MP:0004784
